Organism: Homo sapiens
Source: Enrichr library Rummagene kinases
Set type: gene sets mined from supplementary tables of open-access papers
Resource: https://rummagene.com/

Genes (14):
EIF1AX, PRKY, MTCL3, KDM6A, USP9X, EIF1AY, UNC13D, TXLNG, ZFX, EIF2S3B, EIF2S3, FUNDC1, DDX3X, PRKX

Gene set: PMC9284688-40104 2022 730 MOESM1 ESM.xlsx-Female Vs Male In HS-Gene Symbol MAP3K14
Study: PMC9284688
